Organism: Homo sapiens
Source: ChEA3 tissue library, all tissues
Content: genes co-expressed with the factor in samples of this tissue

Co-expressed genes (300):
PLXNA2 SOX11 MAP2 NREP RP11-201O14.1 ZNF704 FNBP1L PCLO POU3F3 SNCAIP KLHL24 PGAP1 CRMP1 TCF4 CHD7 JAKMIP2 TUBA1A RP11-295B17.6 DCX RUFY3 MAP1B GSTA4 ZNF611 FXYD6 ST6GAL2
ATAT1 MLLT11 ERVFRD-1 RP11-801G16.2 DPYSL5 GRIA1 SOX5 TTC3 MAGED4B FEZ1 MAPK10 RP11-524C21.1 PTPN4 NTAN1P2 CEP95 CBX5 IFT81 SORBS2 MYT1L SOX4 ST8SIA2 TULP4 DPYSL2 PFN2 NFIA
GDAP1L1 CLASP2 NLGN3 HMGCS1 PPP1R9A SOX6 WNK2 NCOA6 HMGB3P14 NOL4 REEP1 KIDINS220 GNG2 PDE1A RUNX1T1 TUBB2B KIF1B AKT3 TAGLN3 ZFP37 NUDT3 FZD3 NRXN3 ROBO2 DNAAF9
CTD-3018O17.6 SRGAP3 COX6CP10 STMN1 ZNF827 MKRN5P FEM1C CBFA2T2 PAK3 NCAM1 BRAFP1 MARCKS PHACTR3 HSDL1 LINC02210 PPFIA2 CSMD2 PCDHA2 APC JAM2 WSB1 CDH2 SOX1 KIFAP3 RHOT1
MPPED2 ASXL3 ADGRB3 MAGED1 IRGQ ZNF883 NRXN1 WDFY3 KCTD7 STOX2 C18orf32 EPHA3 ZNF677 DSCAML1 CNR1 SSBP2 ZNF462 PCDHB2 SPATA9 WDR47 RTN1 SMIM17 DYNC1I2 MN1 MARCHF6
CSRNP3 PTBP2 C3orf70 TRIM2 TMSB15A ANK2 TUBB3 MAP3K13 CTNND2 SCN3A SYT11 DRAXIN AGPAT4 MCPH1 RP5-972B16.2 PCDH15 FUT9 RFX3 TUBB2A ADD2 TLCD3B BLTP3B PHYHIPL BRD3 ANKRD36
DLX1 MAPK8 ASCL1 RNF180 CDK5R1 YWHAQ PAFAH1B3 BMERB1 MTSS1 PJA1 ABI2 DCHS1 ROBO1 ZKSCAN2 HNRNPDL AC073410.1 KIF21A GRIA4 ST8SIA1 JPT1 NFIB POU3F4 NCAN DLX2 TTBK2
KLF7 DIP2C CTNNA2 MYT1 MAGED2 MAGI2 MAGI1 FOXG1 PNMA2 RCN2 ZNF532 SLITRK1 AMER2 FAM110B SRMP2 SLC16A14 CEP170 DNAJC18 PCDHB15 ID4 ATF7IP LSAMP MYEF2 BCL11A KCNB2
WNK3 ACTL6B BICD1 CDON LUC7L CELF3 CELSR3 USP11 NRBF2P5 RP11-927P21.8 GDAP1 RBFOX2 SYNE2 PCDHGC4 RP11-119D9.4 NUDT11 KMT2A RP3-525L6.2 SEMA5B RP11-768G7.1 CNTNAP2 AUTS2 PAK5 RSF1 INA
BAZ2B FBXO11 CDKL5 ZC2HC1A ZFP1 LCOR SPAG9 DCLK2 CKB FBXO21 ZNF84 PHF21B CLASP1 ELAVL4 PYGO1 PRR36 UNC79 STARD9 BBS10 NKTR SRRM4 TRO GPM6A LRRC49 CCDC184
IL17RD DLX6 AKAP9 BTF3L4 MACROH2A2 RO60 KCND2 KMT2E ZKSCAN1 MORN4 INTU TP53BP1 NEUROD6 GARNL3 LRRTM4 PNMA1 FSD1L TAS2R12P CACNA1E NOL4L KLC1 FAT3 EFCAB5 ATXN7L3B CPT1C
NHSL1 CXADR MORF4L1 CADPS TRIB2 RP11-654E17.2 CRB1 ZNF254 CEP68 ARX TENM4 KIAA0408 BEX1 NBEA MSMO1 ZBTB20 EFR3B HSF2 PPP2R2B NOVA1 MTCL3 ASB3 RFX4 ZNF713 GPM6B

Transcription factor: SETBP1 (SET binding protein 1)
